GO term: hydroxypyruvate reductase [NAD(P)H] activity
Species: Macaca mulatta
Database: Gene Ontology annotations
Description: Catalysis of the reaction: (R)-glycerate + NAD(P)+ = 3-hydroxypyruvate + NAD(P)H + H+.
Identifier: GO:0016618
Parent terms: is a oxidoreductase activity, acting on the CH-OH group of donors, NAD or NADP as acceptor
Child terms with annotated genes: hydroxypyruvate reductase (NADH) activity (1)
Aspect: molecular function
Evidence codes: IEA electronic annotation

Genes annotated directly (1):
- GRHPR (glyoxylate and hydroxypyruvate reductase): enables, IEA
